Organism: Mus musculus (genes given as human orthologs)
Source: Harmonizome dataset MPO Gene-Phenotype Associations
Set type: phenotype
Association: gene-phenotype associations from phenotyping studies of knockout mice
Measurement: association by various assays depending on phenotype

Genes (15):
- EDNRB (endothelin receptor type B)
- LYST (lysosomal trafficking regulator)
- LEF1 (lymphoid enhancer binding factor 1)
- MITF (melanocyte inducing transcription factor)
- TYR (tyrosinase)
- KRT17 (keratin 17)
- BCL2 (BCL2 apoptosis regulator)
- MPZL3 (myelin protein zero like 3)
- EDA (ectodysplasin A)
- ELOVL3 (ELOVL fatty acid elongase 3)
- SOX10 (SRY-box transcription factor 10)
- MC1R (melanocortin 1 receptor)
- BLOC1S3 (biogenesis of lysosomal organelles complex 1 subunit 3)
- MLANA (melan-A)
- ADAMTS20 (ADAM metallopeptidase with thrombospondin type 1 motif 20)

Gene set: abnormal hair follicle melanocyte morphology
any structural anomaly of the cells that produce pigment in the hair follicles (Mammalian Phenotype Ontology, MP_0004381)
Link: http://www.informatics.jax.org/searches/Phat.cgi?id=MP:0004381
